Organism: Schizosaccharomyces pombe
Source: PomBase single-locus phenotype annotations

Genes whose perturbation gives this phenotype (1):
- mug160 (ATXN10 family protein): mug160+ (wild_type, Knockdown, microscopy) PMID:37162093

Phenotype: inviable vegetative cell with normal cell shape
A cell morphology phenotype observed in the vegetative growth phase of the life cycle in which a cell has a normal shape but is inviable.
Identifier: FYPO:0002105
Synonyms: inviable cell with normal cell shape during vegetative growth; lethal; vegetative cell with normal cell shape
Parent terms: is a normal vegetative cell shape; is a inviable vegetative cell with normal cell morphology
